Organism: Homo sapiens
Source: Probes & Drugs

Targets (5):
- ALDH1A1 (aldehyde dehydrogenase 1 family member A1): biochemical pActivity 4.85
- FFP: biochemical pActivity 4.1
- GAA (alpha glucosidase): biochemical pActivity 5.0
- MAPT (microtubule associated protein tau): biochemical pActivity 6.2
- PKM (pyruvate kinase M1/2): biochemical pActivity 4.55

Compound: WAY-306939
